Phenotype: epandrium
Species: Drosophila melanogaster
Database: FlyBase phenotype annotations (phenotypic class, or the anatomical structure affected)
Description: Horseshoe-shaped tergite which, dorsally, surrounds the male cerci. It contains about 30 epandrial bristles on each side. The left and right sides of the epandrium are connected by the subepandrial sclerite. The ventral part of each side of the epandrium is divided into an epandrial ventral lobe and an epandrial posterior lobe.
Identifier: FBbt:00004839
Synonyms: abdominal tergite 9; genital arch
Parent terms: is a abdominal tergite; is a periphallic sclerite; part of adult abdominal segment 9; part of male genitalia
Child terms with annotated genes: epandrial posterior lobe (1); epandrial ventral lobe (7)

Genes whose perturbation gives this phenotype (8):
- chico (chico): chico<1> (male, somatic clone) PMID:16086608
- cos (costa): cos<V1> PMID:27747421; cos<V5> PMID:27747421
- en (engrailed): en<2> PMID:6418586; en<4> PMID:6418586; en<3> PMID:6418586; 3 more
- hh (hedgehog): hh<4> PMID:9799432; hh<lacZ> PMID:9799432
- ix (intersex): ix<5> (ectopic) PMID:12448853
- Pka-C1 (Protein kinase, cAMP-dependent, catalytic subunit 1): Pka-C1<B3> PMID:9006081
- smo (smoothened): smo<3> (somatic clone) PMID:10446270
- thvd (thick vein delta): thvd<1>

Further genes annotated to more specific terms (4):
- dpp (decapentaplegic)
- dsx (doublesex)
- Poxn (Pox neuro)
- wg (wingless)
